Gene set: PMC8369408-NIHMS1727018-supplement-3.xlsx-BRAF Bivalent Unique-Unnamed 1 BRAF
Species: Homo sapiens
Database: Enrichr library Rummagene kinases
Study: PMC8369408
Set type: gene sets mined from supplementary tables of open-access papers
Resource: https://rummagene.com/

Genes (95):
ADAM23, ADGRG2, AFDN, ALDH1A3, ALX3, APBB2, ARFGEF3, BHLHE41, BICC1, BMPR1B, BOK, CDC27, CHMP4C, CITED1, CXADR, DGKG, DIPK1C, DRC11, EFNA5, EOMES, EPB41L4A, ESRRA, ETV5, FAM110B, FAM169A,
FOXD3, FUT1, GLDC, GLIS3, GPR37, GSDME, HDAC9, HES6, HOXC10, HOXC11, HOXC4, HOXC5, HOXC6, HOXC8, HOXC9, HYDIN, KANK1, KCNJ5, KCNK4, KREMEN1, LEF1, LPAR3, LYPD1, MAK, MARK1,
MB21D2, MC1R, NELL2, NFIB, NR6A1, NRG4, OLFML2A, OXR1, PALLD, PDZD4, PHACTR1, PIN4, PLPP3, POPDC1, PRICKLE1, PRKAA2, PRSS12, PTPN21, RCAN2, RGS17, RGS20, SALL4, SEMA6A, SHROOM1, SLC16A2,
SSPN, SYCP2L, TCF25, TCF4, TFAP2A, TMEM14B, TMEM14C, TMEM14DP, TMEM14EP, TMEM150C, TMEM266, TMTC1, TOX3, TUBB3, VLDLR, VWA3B, ZC3H14, ZDBF2, ZFAND1, ZNF804B
